Organism: Homo sapiens
Source: Enrichr library huMAP
Set type: proteins that physically interact with the named protein or belong to its complex
Resource: http://proteincomplexes.org/

Genes (17):
AQR, BUD31, CCDC12, CDC5L, CTNNBL1, DHX8, EFTUD2, ISY1, PDIA5, PLRG1, PPIE, PRPF19, SF3A2, SNRNP200, SNW1, UBL5, XAB2

Gene list: BCAS2
